Organism: Drosophila melanogaster
Source: Gene Ontology annotations
Aspect: biological process
Evidence codes: IBA biological aspect of ancestor; IDA direct assay; IEA electronic annotation; IGI genetic interaction; IMP mutant phenotype; ISS sequence or structural similarity

Genes annotated directly (27):
- Ca-alpha1D (Ca[2+]-channel protein alpha[[1]] subunit D): involved in, IMP PMID:23722427; IMP PMID:33168737; IEA
- Ca-alpha1T (Ca[2+]-channel protein alpha[[1]] subunit T): involved in, IMP PMID:22183725; IEA
- Ca-beta (Ca2+-channel-protein-beta-subunit): involved in, IMP PMID:23722427; IEA
- Ca-Ma2d (Ca[2+] channel Muscle-specific alpha2/delta subunit): involved in, ISS
- cac (cacophony): involved in, IMP PMID:23722427; IEA
- fwe (flower): involved in, IMP PMID:28414717
- iav (inactive): involved in, IDA PMID:36087889
- Itpr (Inositol 1,4,5,-trisphosphate receptor): involved in, IMP PMID:28726639; IEA
- nan (nanchung): involved in, IDA PMID:36087889; IEA
- Nckx30C (Nckx30C): involved in, IDA PMID:15193862; IBA; IEA
- Or10a (Odorant receptor 10a): involved in, IDA PMID:30280229
- Or7a (Odorant receptor 7a): involved in, IDA PMID:30280229
- Or94b (Odorant receptor 94b): involved in, IDA PMID:30280229
- Or98a (Odorant receptor 98a): involved in, IDA PMID:30280229
- Orai (orai): involved in, IDA PMID:31009446
- pain (painless): involved in, IDA PMID:18829951
- Prestin (prestin): involved in, IDA PMID:22993075
- Recs1 (Recs1): involved in, IMP PMID:34767445
- RyR (Ryanodine receptor): involved in, IDA PMID:33838722; IEA
- SERCA (Sarco/endoplasmic reticulum Ca(2+)-ATPase): involved in, IBA; IEA
- SPoCk (Secretory Pathway Calcium atpase): involved in, IMP (part of peroxisomal membrane transport) PMID:16609144; IBA; IEA
- Stacl (Stac-like): involved in, IMP PMID:33168737
- trp (transient receptor potential): involved in, IMP PMID:10908615; IDA PMID:17234592; IEA; IBA
- Trpgamma (Transient receptor potential cation channel gamma): involved in, IEA; IBA
- trpl (transient receptor potential-like): involved in, IGI with trp PMID:10908615; IEA; IBA
- wtrw (water witch): involved in, IDA PMID:36087889; IEA
- zyd (zydeco): involved in, IMP PMID:23325253; IBA

Genes annotated directly: involved in, IEA (18):
BI-1, brv1, brv2, brv3, CG10470, CG16868, CG30379, CG33673, CG34430, Lfg, Nmda1, nompC, Pkd2, PMCA, pyx, stj, stol, TrpA1

Genes annotated directly: involved in, IBA (4):
CG1090 CG17167 CG42542 CG12061

Complexes and other annotated entities (1):
- Calcium release-activated calcium channel: involved in, IEA

Further genes annotated to more specific terms (16):
- KaiR1D (Kainate-type ionotropic glutamate receptor subunit 1D)
- MICU3 (Mitochondrial calcium uptake 3)
- EMRE (Essential MCU regulator)
- Mics1 (Mitochondrial morphology and cristae structure 1)
- MCU (Mitochondrial calcium uniporter)
- CG8060 (uncharacterized protein)
- norpA (no receptor potential A)
- CG2076 (uncharacterized protein)
- sl (small wing)
- MICU1 (Mitochondrial calcium uptake 1)
- aralar1 (aralar1)
- Letm1 (Leucine zipper and EF-hand containing transmembrane protein 1)
- CG43321 (uncharacterized protein)
- Plc21C (Phospholipase C at 21C)
- Calx (Na/Ca-exchange protein)
- CG4704 (uncharacterized protein)

GO term: calcium ion transmembrane transport
A process in which a calcium ion is transported from one side of a membrane to the other by means of some agent such as a transporter or pore.
Identifier: GO:0070588
Synonyms: calcium ion membrane transport; transmembrane calcium transport
Parent terms: is a calcium ion transport; is a monoatomic cation transmembrane transport
Child terms with annotated genes: mitochondrial calcium ion transmembrane transport (10); Golgi calcium ion transmembrane transport (1); calcium ion transmembrane transport via low voltage-gated calcium channel (1); calcium ion transmembrane import into cytosol (14); calcium ion transport from cytosol to endoplasmic reticulum (2); calcium ion export across plasma membrane (1)
